protein tyrosine kinase binding
Danio rerio, Gene Ontology annotations

Binding to protein tyrosine kinase.

Identifier: GO:1990782
Synonyms: tyrosine kinase binding
Parent terms: is a protein kinase binding
Child terms with annotated genes: receptor tyrosine kinase binding (25)
Aspect: molecular function
Evidence codes: IEA electronic annotation

Genes annotated directly (2):
- dusp22a (dual specificity phosphatase 22a): enables, IEA
- dusp22b (dual specificity phosphatase 22b): enables, IEA

Further genes annotated to more specific terms (25):
- nck1a (NCK adaptor protein 1a)
- gdnfb (glial cell derived neurotrophic factor b)
- shc2 (SHC (Src homology 2 domain containing) transforming protein 2)
- irs1 (insulin receptor substrate 1)
- irs4a (insulin receptor substrate 4a)
- nck1b (NCK adaptor protein 1b)
- frs2a (fibroblast growth factor receptor substrate 2a)
- cblc (Cbl proto-oncogene C)
- alkal2a (ALK and LTK ligand 2a)
- cpne3 (copine 3)
- si:ch73-335l21.1 (si:ch73-335l21.1)
- irs4b (insulin receptor substrate 4b)
- sh2b2 (SH2B adaptor protein 2)
- tradd (tnfrsf1a-associated via death domain)
- frs3 (fibroblast growth factor receptor substrate 3)
- shc1 (SHC (Src homology 2 domain containing) transforming protein 1)
- frs2b (fibroblast growth factor receptor substrate 2b)
- sh2b3 (SH2B adaptor protein 3)
- alkal1 (ALK and LTK ligand 1)
- alkal2b (ALK and LTK ligand 2b)
- gdnfa (glial cell derived neurotrophic factor a)
- irs2b (insulin receptor substrate 2b)
- artna
- artnb (artemin b)
- nrtn (neurturin)
